Organism: Sus scrofa
Source: Gene Ontology annotations
Aspect: biological process
Evidence codes: IBA biological aspect of ancestor; IEA electronic annotation; ISS sequence or structural similarity

Genes annotated directly (2):
- CCL3L1 (chemokine (C-C motif) ligand 3-like 1): involved in, ISS
- TREM2 (triggering receptor expressed on myeloid cells 2): involved in, IBA; IEA

Genes annotated directly: involved in, IEA (16):
APP, CALCR, CDH13, EDN1, EDN2, GPR62, GRM5, HAP1, HTT, NEUROD2, P2RX4, PDGFRA, PDGFRB, PRNP, PTPRC, RAMP3

Further genes annotated to more specific terms (10):
- CHP2 (calcineurin like EF-hand protein 2)
- PTBP1 (polypyrimidine tract binding protein 1)
- SLC9A1 (solute carrier family 9 member A1)
- CAMTA1 (calmodulin binding transcription activator 1)
- PCP4 (Purkinje cell protein 4)
- LMCD1 (LIM and cysteine rich domains 1)
- C10orf71
- SPPL3 (signal peptide peptidase like 3)
- CIB1 (calcium and integrin binding 1)
- CHERP (calcium homeostasis endoplasmic reticulum protein)

GO term: positive regulation of calcium-mediated signaling
Any process that activates or increases the frequency, rate or extent of calcium-mediated signaling.
Identifier: GO:0050850
Synonyms: positive regulation of calcium-mediated signalling; up regulation of calcium-mediated signaling; up-regulation of calcium-mediated signaling; upregulation of calcium-mediated signaling
Parent terms: is a regulation of calcium-mediated signaling; is a positive regulation of intracellular signal transduction
Regulates: positively regulates calcium-mediated signaling
Child terms with annotated genes: positive regulation of calcineurin-mediated signaling (9); positive regulation of CAMKK-AMPK signaling cascade (3)
